hypertrophic cardiomyopathy 10
Xenopus tropicalis, Alliance of Genome Resources disease annotations

A familial hypertrophic cardiomyopathy that has material basis in mutation in the MYL2 gene.

Identifier: DOID:0110316
Synonyms: Cardiomyopathy, Hypertrophic, Mid-Left Ventricular Chamber Type, 2; CMH10; familial hypertrophic cardiomyopathy 10; FAMILIAL ISOLATED RESTRICTIVE CARDIOMYOPATHY
Parent terms: is a familial hypertrophic cardiomyopathy
Evidence codes: IEA electronic annotation

Associated genes (4):
- myl10 (myosin light chain 10): implicated via orthology, IEA based on Mlc2 (Dme)
- myl11 (myosin light chain 11): implicated via orthology, IEA based on Mlc2 (Dme)
- myl2 (myosin light chain 2): implicated via orthology, IEA based on MYL2 (Hsa), Mlc2 (Dme)
- myl7 (myosin light chain 7): implicated via orthology, IEA based on Mlc2 (Dme)
